# hsa-miR-598

Organism: Homo sapiens
Source: Harmonizome dataset TargetScan Predicted Nonconserved microRNA Targets
Set type: microRNA
Association: target gene-microRNA associations predicted using nonconserved miRNA seed sequences
Measurement: association by computational motif search

microRNA 598. microRNAs (miRNAs) are short (20-24 nt) non-coding RNAs that are involved in post-transcriptional regulation of gene expression in multicellular organisms by affecting both the stability and translation of mRNAs. miRNAs are transcribed by RNA polymerase II as part of capped and polyadenylated primary transcripts (pri-miRNAs) that can be either protein-coding or non-coding. The primary transcript is cleaved by the Drosha ribonuclease III enzyme to produce an approximately 70-nt stem-loop precursor miRNA (pre-miRNA), which is further cleaved by the cytoplasmic Dicer ribonuclease to generate the mature miRNA and antisense miRNA star (miRNA*) products. The mature miRNA is incorporated into a RNA-induced silencing complex (RISC), which recognizes target mRNAs through imperfect base pairing with the miRNA and most commonly results in translational inhibition or destabilization of the target mRNA. The RefSeq represents the predicted microRNA stem-loop. [provided by RefSeq, Sep 2009] (NCBI Entrez Gene Database, 693183)

Genes (62):
PPFIBP1 RBM33 UCP3 RGS9BP QRSL1 PTPRZ1 SNCA C3orf38 MSRB3 KBTBD3 ADAMTS2 DPH3P1 PAX3 NTN1 ISOC1 DCLRE1A WWTR1 PINK1 FABP2 MYH8 ZCCHC2 MSI2 PRKCE ZNF792 CHD5
SIDT1 ANXA1 HAUS6 PTGIR DEPTOR SLC35D3 COX7C PPFIA2 DPYSL3 LEPR CCDC33 TPST1 CNGA2 ZC3H6 KCNV2 HOXC6 KICS2 FBRSL1 MRPL2 POFUT1 PCDHB14 PRLR CRISP3 RUSC1 HIBCH
NTN4 MED12L ZDHHC14 TRAPPC13 DPY19L3 SPTB B3GNT5 DNAJC3 FAM110C EN1 SLC35E1 EHD3

Link: http://www.targetscan.org/cgi-bin/targetscan/vert_70/targetscan.cgi?mirg=hsa-miR-598
